GO term: synaptic vesicle fusion to presynaptic active zone membrane
Species: Gallus gallus
Database: Gene Ontology annotations
Description: Fusion of the membrane of a synaptic vesicle with the presynaptic active zone membrane, thereby releasing its cargo neurotransmitters into the synaptic cleft.
Identifier: GO:0031629
Synonyms: synaptic vesicle fusion to pre-synaptic membrane; synaptic vesicle fusion to presynaptic membrane
Parent terms: is a synaptic vesicle membrane organization; is a vesicle fusion to plasma membrane; part of synaptic vesicle exocytosis
Aspect: biological process
Evidence codes: IBA biological aspect of ancestor

Genes annotated directly: involved in, IBA (4):
- SNAP25 (synaptosome associated protein 25)
- SNAP29 (synaptosome associated protein 29)
- STX11 (syntaxin 11)
- STX19 (syntaxin 19)
